microRNA set: chr1 59704216 59704911
Species: Rattus norvegicus
Database: miEAA, miRBase Cluster precursor

microRNAs (4):
- rno-let-7e
- rno-mir-125a
- rno-mir-3596c
- rno-mir-99b
